ZNF292 (zinc finger protein 292)
Homo sapiens, ChEA3 tissue library, breast

Content: genes co-expressed with the factor in samples of this tissue

Co-expressed genes (300):
CASP8AP2, PHIP, BAZ2B, GCC2, SYNE2, PNISR, ATRX, ANKRD36, ANKRD36C, AKAP9, ANKRD36B, ARID4B, BOD1L1, ITSN2, GOLGB1, ASH1L, NKTR, BRD10, NBPF19, RB1CC1, GOLGA4, BDP1, KMT2A, SPDYE16, SZT2,
SHPRH, NCOR1, RIF1, CHD2, ZNF518A, CEP350, N4BP2L2, PRRC2C, NBPF14, KMT2E, TPR, CCDC144BP, CHD7, INO80D, RP11-1023L17.1, AC159540.14, SCAF11, SMG1, MDN1, NIPBL, REV3L, AHI1, JMJD1C, SPDYE5, CSPP1,
BPTF, SMG1P3, UBN2, SPDYE10, TTC3, XAF1, COL27A1, CHD9, NOPCHAP1, CEP295, CFLAR, ANKRD26, ZNF33A, SFT2D2, NPIPB4, MGA, SCAPER, ANKRD12, ARID1B, KDM5A, LPP, BMS1P22, RESF1, RPAP2, RNPC3,
INTU, BIRC6, ZNF236, THADA, SMG1P1, MDM4, VPS13B, POLR2J3, USP34, HERC1, OBSCN, TRIP11, CNTRL, ATF7IP, PRP4K, AKAP13, ZNF91, PHF20L1, ZBTB37, ANKRD11, PATJ, PHC3, RNF213, ALMS1, REL,
EP400P1, ROCK1, SENP6, SRSF11, CLIP1, NOTCH2NLA, NPIPB5, NFAT5, SMC6, BMS1P1, BNIP3P40, PCNT, PLEKHA5, PHF3, LRIG2, MPV17L, TAS2R64P, ZC3H6, AC003989.3, TIGD1, NPIPB3, CCDC14, AC026348.1, SPDYE1, ATAD2B,
DIP2C-AS1, NBPF10, NEMF, RP11-124L9.2, SPDYE3, AGO3, RP11-504P24.3, ZNF37A, ENOSF1, NDUFA9P1, REV1, FRK, OFD1, PRR14L, ZNF451, ANKHD1, MROH1, NPHP3, ADAM32, ZBTB20, PPP1R9A, MIPOL1, RP3-449O17.1, STAG3L3, CEP290,
AP000347.2, ZNF621, TAS2R13, ZNF280D, USF3, RP11-124L9.1, KIF27, LRRC37A2, STAG3, ODF2L, XRN1, ZNF644, RP11-274B21.1, DGKH, CEP192, RP11-175B9.2, RGPD6, ITPR2, GK5, FBXO15, KMT2C, ZNF460, AP000769.1, PAXBP1, UTRN,
ETV6, ZNF37BP, OR7E128P, AC007000.10, SRRM1, PHB1P19, TARBP1, PHF14, HACE1, ATM, TMF1, PCDHGB9P, RP1-308E4.1, DMTF1, CPLANE1, ATAD5, SMG1P4, ROCK2, AFDN, HOOK3, SMC5, CCDC66, IFT172, ZNF124, VPS13C,
ZNF43, SREK1, CCDC57, TULP4, ZNF117, SMCHD1, TMEM14EP, PTPN4, XIAP, HLA-DQA1, ZNF407, AAK1, TNRC6A, DOP1A, NR2C2, ZNF562, DIP2A, MACF1, MAP3K2, NDUFA3P2, MMS22L, SETD2, SETD5, GOLGA2P5, CHD1,
AC006978.6, ZKSCAN1, LRRFIP1P1, ADAMTSL3, TAS2R18P, CLEC2D, CICP14, KMT2B, ZNF814, RP11-368J22.2, TMEM63A, CCDC144A, PDPK2P, CCDC171, DTNB, ASTN2, RICTOR, DNAH14, SAMD4B, SHANK2, MYO9A, RP11-484D2.3, AC092881.1, TGS1, CCDC186,
EPC1, RREB1, PPP1R12B, VPS13A, PDE7A, PRDM2, BCLAF1, ZNF471, SPEN, KCNC4, AL354822.1, PLEKHM1P1, ZNF714, PKD1P6, EML4, RPL32P3, TAS2R30, U2SURP, ZNF33B, FCRL5, PSMD10P1, SPDYE11, FAM228B, SH3BP2, HIVEP1,
VPS13D, EIF2AK2, ZSWIM4, MTRFR, ABI2, RP11-848G14.5, UACA, DEPDC5, BLTP1, RP11-231C14.4, CTC-471F3.5, ANKRD17, RBM33, KANSL1, FARP1, KLHL24, AGAP6, MCM9, RP11-453N18.1, RP11-1264N5.1, ATP9B, FAM157A, TET1, INTS6, JRK
